Brain - Amygdala Female 50-59
Homo sapiens, Enrichr library GTEx Tissues V8 2023

Set type: genes expressed above or below average in a tissue or tissue sample
Resource: https://gtexportal.org/home/

Up-regulated or higher (100):
- ACBD7 (acyl-CoA binding domain containing 7)
- ADCY8 (adenylate cyclase 8)
- AIFM3 (AIF family member 3)
- ALDH7A1 (aldehyde dehydrogenase 7 family member A1)
- ALDOC (aldolase, fructose-bisphosphate C)
- AMZ1 (archaelysin family metallopeptidase 1)
- APC (APC regulator of Wnt signaling pathway)
- AQP4 (aquaporin 4)
- ATP1B2 (ATPase Na+/K+ transporting subunit beta 2)
- B3GAT1 (beta-1,3-glucuronyltransferase 1)
- BCAN (brevican)
- C1QL1 (complement C1q like 1)
- C1QL2 (complement C1q like 2)
- CAMK2N1 (calcium/calmodulin dependent protein kinase II inhibitor 1)
- CDH20 (cadherin 20)
- CDH4 (cadherin 4)
- CLDN10 (claudin 10)
- CPE (carboxypeptidase E)
- CPNE6 (copine 6)
- CRB2 (crumbs cell polarity complex component 2)
- CSPG5 (chondroitin sulfate proteoglycan 5)
- CST3 (cystatin C)
- CTNNA2 (catenin alpha 2)
- CTNND2 (catenin delta 2)
- DDAH1 (dimethylarginine dimethylaminohydrolase 1)
- DEAF1 (DEAF1 transcription factor)
- DLL3 (delta like canonical Notch ligand 3)
- DOK6 (docking protein 6)
- DSCAM (DS cell adhesion molecule)
- ELFN2 (extracellular leucine rich repeat and fibronectin type III domain containing 2)
- ENHO (energy homeostasis associated)
- ETNPPL (ethanolamine-phosphate phospho-lyase)
- FAM107A (family with sequence similarity 107 member A)
- FAM171B (family with sequence similarity 171 member B)
- FAM181B (family with sequence similarity 181 member B)
- FBXO2 (F-box protein 2)
- GABRG1 (gamma-aminobutyric acid type A receptor subunit gamma1)
- GLUD1 (glutamate dehydrogenase 1)
- GPM6A (glycoprotein M6A)
- GPM6B (glycoprotein M6B)
- GPR37L1 (G protein-coupled receptor 37 like 1)
- GPR75 (G protein-coupled receptor 75)
- GSX2 (GS homeobox 2)
- HEPACAM (hepatic and glial cell adhesion molecule)
- HIPK2 (homeodomain interacting protein kinase 2)
- HMX1 (H6 family homeobox 1)
- HSD11B1L (hydroxysteroid 11-beta dehydrogenase 1 like)
- KCNN1 (potassium calcium-activated channel subfamily N member 1)
- KCNN3 (potassium calcium-activated channel subfamily N member 3)
- KIF5C (kinesin family member 5C)
- LHFPL3 (LHFPL tetraspan subfamily member 3)
- LHX2 (LIM homeobox 2)
- LUZP2 (leucine zipper protein 2)
- MAPK8IP2 (mitogen-activated protein kinase 8 interacting protein 2)
- MLC1 (modulator of VRAC current 1)
- MT3 (metallothionein 3)
- MYRIP (myosin VIIA and Rab interacting protein)
- NANOS3 (nanos C2HC-type zinc finger 3)
- NCS1 (neuronal calcium sensor 1)
- NKAIN3 (sodium/potassium transporting ATPase interacting 3)
- NKAIN4 (sodium/potassium transporting ATPase interacting 4)
- NLGN3 (neuroligin 3)
- NPAS3 (neuronal PAS domain protein 3)
- NR2E1 (nuclear receptor subfamily 2 group E member 1)
- NSMF (NMDA receptor synaptonuclear signaling and neuronal migration factor)
- NTRK2 (neurotrophic receptor tyrosine kinase 2)
- NTSR2 (neurotensin receptor 2)
- OLIG1 (oligodendrocyte transcription factor 1)
- OLIG2 (oligodendrocyte transcription factor 2)
- OPALIN (oligodendrocytic myelin paranodal and inner loop protein)
- PALM (paralemmin)
- PCDH15 (protocadherin related 15)
- PCDHGC3 (protocadherin gamma subfamily C, 3)
- PHACTR3 (phosphatase and actin regulator 3)
- PTPRZ1 (protein tyrosine phosphatase receptor type Z1)
- RAPGEF4 (Rap guanine nucleotide exchange factor 4)
- RASL10A (RAS like family 10 member A)
- RIMS2 (regulating synaptic membrane exocytosis 2)
- SCD5 (stearoyl-CoA desaturase 5)
- SFXN5 (sideroflexin 5)
- SLC18B1 (solute carrier family 18 member B1)
- SLC1A2 (solute carrier family 1 member 2)
- SLC1A3 (solute carrier family 1 member 3)
- SLC25A18 (solute carrier family 25 member 18)
- SLC38A8 (solute carrier family 38 member 8)
- SMOX (spermine oxidase)
- SOX2 (SRY-box transcription factor 2)
- STON2 (stonin 2)
- STOX1 (storkhead box 1)
- STUM (stum, mechanosensory transduction mediator homolog)
- TAAR6 (trace amine associated receptor 6)
- TFAP2D (transcription factor AP-2 delta)
- TFPT (TCF3 fusion partner)
- TNR (tenascin R)
- TRIL (TLR4 interactor with leucine rich repeats)
- TSPOAP1 (TSPO associated protein 1)
- TTC9B (tetratricopeptide repeat domain 9B)
- TTYH1 (tweety family member 1)
- UNC13C (unc-13 homolog C)
- WNT7A (Wnt family member 7A)
